cellular response to hormone stimulus
Canis lupus familiaris, Gene Ontology annotations

Any process that results in a change in state or activity of a cell (in terms of movement, secretion, enzyme production, gene expression, etc.) as a result of a hormone stimulus.

Identifier: GO:0032870
Parent terms: is a response to hormone; is a cellular response to chemical stimulus; is a cellular response to endogenous stimulus
Child terms with annotated genes: hormone-mediated signaling pathway (86); cellular response to leptin stimulus (9); cellular response to gonadotropin stimulus (7); cellular response to parathyroid hormone stimulus (1); cellular response to peptide hormone stimulus (132); cellular response to prostaglandin stimulus (10); cellular response to steroid hormone stimulus (59); cellular response to estrogen stimulus (11); cellular response to thyroid hormone stimulus (4)
Aspect: biological process
Evidence codes: IBA biological aspect of ancestor; IEA electronic annotation; ISS sequence or structural similarity

Genes annotated directly (1):
- UCP1 (uncoupling protein 1): involved in, IEA; ISS

Genes annotated directly: involved in, IEA (13):
- NCOA2 (nuclear receptor coactivator 2)
- ADRA2A (adrenoceptor alpha 2A)
- PPARG (peroxisome proliferator activated receptor gamma)
- RAMP3 (receptor activity modifying protein 3)
- INPP5K (inositol polyphosphate-5-phosphatase K)
- CRHR1 (corticotropin releasing hormone receptor 1)
- NCOA3 (nuclear receptor coactivator 3)
- GHSR (growth hormone secretagogue receptor)
- GHR (growth hormone receptor)
- SLIT3 (slit guidance ligand 3)
- STAT3 (signal transducer and activator of transcription 3)
- LHCGR (luteinizing hormone/choriogonadotropin receptor)
- MLNR (motilin receptor)

Genes annotated directly: involved in, IBA; IEA (11):
AVPR1A, AVPR1B, AVPR2, GNRHR, GPR22, NCOA1, NPFFR1, NPFFR2, OXTR, RAMP1, RAMP2

Genes annotated directly: involved in, IBA (5):
- CCKAR (cholecystokinin A receptor)
- HCRTR1 (hypocretin receptor 1)
- HCRTR2 (hypocretin receptor 2)
- PROKR1 (prokineticin receptor 1)
- QRFPR (pyroglutamylated RFamide peptide receptor)

Further genes annotated to more specific terms (235):
A0A8I3P898, A1BG, ABHD2, ACE, ACTN2, ADCY6, ADIPOR2, ADTRP, AGRP, AGT, AGTR1, AGTR2, AHCYL1, AKAP8, AKT3, ANKRD13C, ANXA1, APC, APPL1, APPL2, AQP1, AR, ASIP, ATP1A2, BBS2,
BBS4, BGLAP, BRD8, C2CD5, CALCOCO1, CAMK2A, CAPN10, CASP9, CAV1, CAV2, CCDC62, CCL19, CCL21, CCR7, CDK12, CLDN18, CRHBP, CRHR2, CSF2RA, CTSH, CTSS, CYP11A1, CYP11B1, CYP24A1, CYP27A1,
CYP27B1, CYP27C1, DAXX, DDX17, DDX5, DENND4C, DNAI1, EDN1, EDNRA, EPRS1, ESR1, ESR2, ESRRA, ESRRB, ESRRG, FAM107A, FER, FOXC2, FOXO1, FOXO4, FSHR, GCG, GCGR, GH1, GLP1R,
GLP2R, GNAQ, GNAS, GOT1, GPER1, GPLD1, GPR173, GRB10, GRB14, GSK3A, GSK3B, HRAS, IGF1R, IL23R, INHBB, INS, INSIG1, INSIG2, INSR, INSRR, IRS1, IRS2, IRS4, JAK1, JAK2,
JAK3, KLF9, KLHL12, LATS1, LATS2, LEP, LEPR, LGR6, LOC100686341, LOC100856339, LPIN1, LPIN2, LPIN3, MAPK1, MAS1, MED1, MIR493, MKKS, MTCL2, MTOR, NDEL1, NEDD4, NKX3-1, NOTCH1, NR1D1,
NR1D2, NR3C1, NR3C2, NR4A1, NR4A2, NR4A3, NR5A1, NR5A2, NSMF, OCSTAMP, OR51E2, OSTN, OTOP1, PADI2, PAQR7, PAQR8, PARP1, PCK1, PCK2, PDE3A, PDK2, PDK4, PDPK1, PGR, PHB1,
PIK3R1, PIK3R2, PKLR, PKM, POU4F2, PPARA, PPARD, PPARGC1B, PRKAA2, PRKACA, PRKAR1A, PRKCD, PRKCI, PRKCZ, PRLR, PTF1A, PTGDR, PTGER2, PTGER4, RAB10, RAB13, RAB31, RAB8A, RAF1, RARA,
RARB, RARG, RARRES2, RELA, RPS6KB1, RWDD1, RXFP1, RXFP2, RXRA, RXRB, RXRG, SAFB, SCGB2A2, SFR1, SFRP1, SHC1, SLC25A33, SLC2A4, SLC30A10, SLC5A5, SOCS7, SOS1, SOS2, SOST, SST,
SSTR1, SSTR2, SSTR3, SSTR5, STAT5A, STAT6, STXBP4, SYAP1, TBC1D4, TFAP4, THRA, THRB, TMF1, TRARG1, TRH, TRIB3, TRIM24, TRIP4, TSHR, TYK2, UBE3A, UBR5, UCN3, UGCG, USF1,
VDR, VPS54, WBP2, WT1, ZDHHC7, ZFP36, ZFP36L1, ZFP36L2, ZMIZ1, ZNF106
